Disease: alcoholic psychosis
Species: Xenopus tropicalis
Database: Alliance of Genome Resources disease annotations
Description: An alcohol-induced mental disorder involving prominent hallucinations and delusions occurring during or shortly after acute alcohol intoxication or withdrawal.
Identifier: DOID:252
Synonyms: alcoholic psychoses
Parent terms: is a alcohol-induced mental disorder
Evidence codes: IEA electronic annotation

Associated genes (1):
- htr2a (5-hydroxytryptamine (serotonin) receptor 2A, G protein-coupled): implicated via orthology, IEA based on HTR2A (Hsa)
